Organism: Homo sapiens
Source: DisGeNET, all sources
Class: Finding

Score 0.3 or more (9):
ACHE, ADORA2A, ADRB2, ATP7A, CHRM4, CYP2D6, HTR1A, SCN8A, TRH

Disease: Tremor, Semirhythmic
UMLS: C0751565
